negative regulation of thymocyte apoptotic process
Canis lupus familiaris, Gene Ontology annotations

Any process that stops, prevents, or reduces the frequency, rate or extent of thymocyte death by apoptotic process.

Identifier: GO:0070244
Synonyms: down regulation of thymocyte apoptosis; down-regulation of thymocyte apoptosis; downregulation of thymocyte apoptosis
Parent terms: is a negative regulation of T cell apoptotic process; is a regulation of thymocyte apoptotic process
Regulates: negatively regulates thymocyte apoptotic process
Aspect: biological process
Evidence codes: IBA biological aspect of ancestor; IEA electronic annotation

Genes annotated directly (2):
- BMP4 (bone morphogenetic protein 4): involved in, IEA
- A0A8I3MYY9: involved in, IBA; IEA
